Organism: Homo sapiens
Source: CellMarker 2.0
Tissue: Lung
Condition: Lung Cancer

Marker genes (1):
- CXCL9 (C-X-C motif chemokine ligand 9): review (PMID 35126365)

Cell type: M1 macrophage, Lung, Lung Cancer
Cell Ontology: CL:0000863
Papers: Single-Cell RNA Sequencing in Lung Cancer: Revealing Phenotype Shaping of Stromal Cells in the Microenvironment. Frontiers in immunology 2022 (PMID 35126365)
